Gene list: Autism spectrum disorder
Species: Homo sapiens
Database: Enrichr library Enrichr Users Contributed Lists 2020
Set type: gene lists contributed by users
Resource: https://maayanlab.cloud/Enrichr

Genes (30):
- ATP11C (ATPase phospholipid transporting 11C (ATP11C blood group))
- FPR3 (formyl peptide receptor 3)
- DNAI1 (dynein axonemal intermediate chain 1)
- FANCM (FA complementation group M)
- PAX7 (paired box 7)
- ACTN2 (actinin alpha 2)
- PDLIM4 (PDZ and LIM domain 4)
- CC2D1A (coiled-coil and C2 domain containing 1A)
- BAHCC1 (BAH domain and coiled-coil containing 1)
- KIF4B (kinesin family member 4B)
- PRP4K (pre-mRNA processing factor kinase PRP4K)
- DCLK1 (doublecortin like kinase 1)
- FPR2 (formyl peptide receptor 2)
- FOXC1 (forkhead box C1)
- DIO2 (iodothyronine deiodinase 2)
- GINS2 (GINS complex subunit 2)
- MSH6 (mutS homolog 6)
- RERE (arginine-glutamic acid dipeptide repeats)
- SCARB1 (scavenger receptor class B member 1)
- OPRD1 (opioid receptor delta 1)
- PARVA (parvin alpha)
- KIF4A (kinesin family member 4A)
- NR5A1 (nuclear receptor subfamily 5 group A member 1)
- COL1A2 (collagen type I alpha 2 chain)
- PBX1 (PBX homeobox 1)
- FRAS1 (Fraser extracellular matrix complex subunit 1)
- FN1 (fibronectin 1)
- APOC1 (apolipoprotein C1)
- HOXB7 (homeobox B7)
- UBE3A (ubiquitin protein ligase E3A)
